Organism: Sus scrofa
Source: Gene Ontology annotations
Aspect: molecular function
Evidence codes: IEA electronic annotation

Genes annotated directly (1):
- PTAFR: enables, IEA

GO term: platelet activating factor receptor activity
Combining with platelet activating factor to initiate a change in cell activity.
Identifier: GO:0004992
Synonyms: PAF receptor activity
Parent terms: is a G protein-coupled receptor activity
